Cell type: Stem cell, Liver, Cholangiocarcinoma
Species: Homo sapiens
Database: CellMarker 2.0
Cell Ontology: CL:0000034
Papers: Single-cell Transcriptomic Architecture Unraveling the Complexity of Tumor Heterogeneity in Distal Cholangiocarcinoma. Cellular and molecular gastroenterology and hepatology 2022 (PMID 35219893)
Tissue: Liver
Condition: Cholangiocarcinoma

Marker genes (1):
- NOTCH3 (notch receptor 3): experiment (PMID 35219893)
